# extrinsic component of membrane

Organism: Escherichia coli K-12
Source: Gene Ontology annotations
Aspect: cellular component
Evidence codes: IDA direct assay; IEA electronic annotation

The component of a membrane consisting of gene products and protein complexes that are loosely bound to one of its surfaces, but not integrated into the hydrophobic region.

Genes annotated directly (4):
- btuD (vitamin B12 ABC transporter ATP binding subunit): located in, IDA PMID:3528128
- ftsE (cell division protein FtsE): located in, IDA PMID:10048040
- macA (ABC-type tripartite efflux pump membrane fusion protein): located in, IDA PMID:11544226; IEA
- mdh (malate dehydrogenase): located in, IDA PMID:15976458

Further genes annotated to more specific terms (5):
- cfa (cyclopropane fatty acyl phospholipid synthase)
- dld (quinone-dependent D-lactate dehydrogenase)
- lpxB (lipid A disaccharide synthase)
- lpxH (UDP-2,3-diacylglucosamine diphosphatase)
- parC (DNA topoisomerase IV subunit A)

Identifier: GO:0019898
Synonyms: extrinsic to membrane; peripheral membrane protein
Parent terms: is a cellular anatomical structure; part of membrane
Child terms with annotated genes: extrinsic component of plasma membrane (5)
